Set: PMC3485261-pone.0046600.s008.docx-0-MARSON FOXP3 TARGETS DN
Species: Homo sapiens
Database: Enrichr library Rummagene signatures
Study: PMC3485261
Set type: gene sets mined from supplementary tables of open-access papers
Resource: https://rummagene.com/

Labelled down (39):
- ALS2 (alsin Rho guanine nucleotide exchange factor ALS2)
- BZW1 (basic leucine zipper and W2 domains 1)
- CDT1 (chromatin licensing and DNA replication factor 1)
- CDV3 (CDV3 homolog)
- DDT (D-dopachrome tautomerase)
- DDTL (D-dopachrome tautomerase like)
- DENND2D (DENN domain containing 2D)
- DUSP6 (dual specificity phosphatase 6)
- EMB (embigin)
- ENC1 (ectodermal-neural cortex 1)
- ETF1 (eukaryotic translation termination factor 1)
- FAM107B (family with sequence similarity 107 member B)
- FOXP1 (forkhead box P1)
- GADD45B (growth arrest and DNA damage inducible beta)
- GCH1 (GTP cyclohydrolase 1)
- GSTT2 (glutathione S-transferase theta 2 (gene/pseudogene))
- GSTT2B (glutathione S-transferase theta 2B)
- IFNG (interferon gamma)
- IL2 (interleukin 2)
- ITK (IL2 inducible T cell kinase)
- ITM2A (integral membrane protein 2A)
- JAK2 (Janus kinase 2)
- M6PR (mannose-6-phosphate receptor, cation dependent)
- MBP (myelin basic protein)
- NFATC1 (nuclear factor of activated T cells 1)
- NOLC1 (nucleolar and coiled-body phosphoprotein 1)
- POLR1D (RNA polymerase I and III subunit D)
- POU2AF1 (POU class 2 homeobox associating factor 1)
- PTPN22 (protein tyrosine phosphatase non-receptor type 22)
- RCL1 (RNA terminal phosphate cyclase like 1)
- RGS2 (regulator of G protein signaling 2)
- RNF19A (ring finger protein 19A, RBR E3 ubiquitin protein ligase)
- RNF4 (ring finger protein 4)
- SLC29A1 (solute carrier family 29 member 1 (Augustine blood group))
- STX6 (syntaxin 6)
- TGIF1 (TGFB induced factor homeobox 1)
- TNFSF11 (TNF superfamily member 11)
- ZAP70 (zeta chain of T cell receptor associated protein kinase 70)
- ZFP36L2 (ZFP36 like 2 zinc finger CCCH-type)
